Organism: Homo sapiens
Source: TFLink, small- and large-scale evidence

Targets (4):
PTGS2 MYCN MYC HSD3B2

Transcription factor: ENO1 (enolase 1)
